Organism: Macaca mulatta
Source: Gene Ontology annotations
Aspect: molecular function
Evidence codes: IEA electronic annotation

Genes annotated directly (1):
- MEPCE (methylphosphate capping enzyme): enables, IEA

GO term: RNA 5'-gamma-phosphate methyltransferase activity
Catalysis of the transfer of a methyl group from S-adenosyl-L-methionine to the 5'-gamma-phosphate in an RNA molecule.
Identifier: GO:1990276
Parent terms: is a O-methyltransferase activity; is a RNA methyltransferase activity; is a S-adenosylmethionine-dependent methyltransferase activity
